Organism: Homo sapiens
Source: Harmonizome dataset TISSUES Text-mining Tissue Protein Expression Evidence Scores
Set type: tissue
Association: protein-tissue associations from automated text-mining of biomedical literature
Measurement: association by text-mining

Genes (493):
CD79A, STATH, AMY1B, AMY1C, AMY1A, LPO, LYZ, CST4, LTF, CA6, HTN1, MUC7, DMBT1, BPIFA2, CST1, ALB, MMP8, MUC5B, ABO, OPRPN, CST2, CST5, SLPI, AQP5, PRPF3,
ZNF510, ZSWIM6, PRH2, HTN3, CNOT8, HBG1, FUT2, SMARCA4, SMARCA2, PRH1, GPI, CSN1S1, BPIFA1, CD4, CHGA, PIP, KLK1, MPO, LCN1, CA11, POMC, MGAM, PRB2, SAA1, TSPO,
CST3, TAC1, SERPINA6, IL6, CRP, SLC6A4, HSPG2, ALDH3A1, S100A8, ALPP, TAS2R38, ALPG, HPR, ALPL, VIP, HP, ACP3, TF, USP49, CA2, TCN1, CYP1A2, ADSL, SSC5D, CAMP,
B2M, ALDH2, DENND2C, INS, PLG, CBLIF, MMP9, DEDD, CA10, SHBG, FDCSP, GYPC, DENND2B, PIGR, SOD2, NPS, DLL1, PRM2, MTCL2, CRISP3, PFN3, BPI, AZGP1, HLA-DQA2, BCHE,
RO60, PNRC1, HLA-DQA1, CYP2D7, TNF, S100A9, CYP2D6, KLK11, S100A7, RNASE3, SLC25A3, NGF, CAT, CEL, IL1B, DRD4, MMD, KNG1, FN1, CSTA, MUC4, LGALS7, DCD, TCN2, PTPN13,
ASCL3, A2M, MUC19, PLAT, HEXB, CXCL8, CA3, TRIM37, IGHV1-2, DEFB103A, SULT2A1, OPN3, VSTM2B, IL10, CSTB, CALCA, SERPINA4, TLR2, COMT, PRTN3, KLKB1, LCE1C, GTF2A2, SMR3B, GHRL,
DAPK1, CP, IRF6, DEFB103B, TLR4, PRB3, CHRNB3, GOT1, ATP12A, ATP4A, GOT2, CTSG, DEFB1, TIMP1, AMELX, REN, HEXA, NOVA2, CYP2A6, MMP1, PGLYRP2, DEFB4A, TRIM21, HSPD1, NDUFA5,
F2, WARS1, GGT1, SFTA2, GLB1, MAOA, TFF3, HAND2, AMY2A, TFF1, DACT1, SERPINC1, SERPINB8, IGHA1, IGBP1, PGLYRP4, SERPINF2, KLHL27, CA12, IL1A, APEX2, WDR20, ELANE, POLK, ERVW-1,
CTSB, NPY1R, PPIG, RNASE7, LACRT, TGM3, TNFRSF11B, BDNF, DEFA3, OR10A4, LEP, CRYGB, TFF2, TGM4, NOTO, IL4, KAT2B, AMELY, DNAJC16, DNAH8, F3, MMP2, FUT3, CCL28, CA14,
LCP1, SERPINB1, F10, BTNL2, MRPL58, APC2, ATG101, PRSS21, ITGA2, GUSB, CRH, NAT2, KIF1A, RNASEH2A, GPX5, TTR, HTR2A, GPX4, ZNF536, CCL3, BPIFB2, GP2, GPX1, CTSS, CARS1,
CA7, NR3C1, HM13, CTSC, PDLIM2, IL1RN, OCM2, ECD, OCM, ATP6V0A1, S100A12, NT5E, CHRNB2, IMMT, LBP, GC, PER2, ATG4C, LALBA, FCGBP, ARHGAP29, PRR4, MUC1, HEXD, ERBB2,
ANXA1, CPPED1, USP24, PROZ, BPIFB4, UBA6, XKR4, CNGB1, PTH, TREH, DPH3, CORT, CCNA1, MGP, AMY2B, PLA2G6, CHIA, SCX, GALNT7, SLC17A5, GAST, FGF7, SVIP, DNASE1, VAX1,
ABR, CALML3, SIGLEC10, POLE, FTL, IGHA2, DDX46, CFTR, GCG, NAGA, MBD3L2, BPIFB3, MMP3, ARHGDIB, CENPV, SPRR3, OAZ1, IL5, SP3, KRT4, IGF1, PHF20, CALR, PLXNA1, ADH1B,
PGLYRP3, SERPINA5, PLSCR4, FARSA, CD86, FTH1, CCL2, GP5, SLC10A1, CTSL, ZPBP2, CYP2C19, C3, BCAS4, KRT75, MIR191, G6PD, ESD, GAPDH, GSR, KHDC3L, KCNJ15, PRPF6, CD63, PLA2G1B,
PGM1, MB, ALLC, DNAJC10, PREPL, CD40, ACE, HSF5, FLNA, ADGRB3, LAP3, TG, KCP, JMJD6, MEST, JCHAIN, SPARC, MN1, ZG16B, THEM5, CHRNA2, PGLYRP1, MMP7, TRAPPC4, SAP18,
KLK9, PTMS, SLURP1, OPRM1, HAND1, CST6, HBE1, IL2, DEGS2, ARPC1A, ALAS2, PPIA, CHRNA5, IFNA1, SEMG1, GP6, ENTPD8, PRNP, ERG, HVCN1, AURKC, HBA2, TIMP3, SMARCAD1, SCAND1,
SELENOO, CD59, CLCN2, DYM, TRIM71, FTO, EGFR, MMP20, SLC5A7, POLR3G, KLK3, HBB, IFT122, GIN1, PIDD1, UAP1, PGA3, PGA4, KLK8, CD80, PAXBP1, PRM1, PART1, RPL23A, RUBCN,
PCLAF, CPA6, REXO1L1P, HLA-C, WDR72, WNT10A, TOM1L1, EZR, SLC43A2, EPX, TEF, CTSD, CCL11, SST, AQP8, DPP4, GPT, PSG3, TERF1, TGM2, CDKN2A, PRMT2, S100P, GFER, AHSG,
MIR21, CA4, BORA, KRT77, MIR214, ASPN, CPLX2, CWC15, COPB1, IL17A, CLDN3, GSTA1, ENTPD3, CHRNA6, AKAP13, PSG2, MED15, BRINP3, OXTR, FUT1, CCL4, AGPAT1, GGT2P, ITGAM, LMX1B,
TALDO1, DMKN, PSMD13, NPY, TGFB1, TNFSF11, B4GALNT2, CD69, AQP4, BGLAP, MIR211, CCL5, FGF6, MMP11, LDHA, GSTA3, C1orf167, ADA

Gene list: saliva
A slightly alkaline secretion of water, mucin, protein, salts, and often a starch-splitting enzyme, as ptyalin, that is secreted into the mouth by salivary glands, lubricates ingested food, and often begins the breakdown of starches. (BRENDA Tissue and Enzyme Source Ontology, BTO_0001202)
